Organism: Rattus norvegicus
Source: Rat Genome Database disease ontology annotations
Evidence codes: ISO sequence orthology

Genes annotated directly (6):
- Cftr (CF transmembrane conductance regulator): susceptibility, ISO PMID:16078047
- Lta (lymphotoxin alpha): susceptibility, ISO PMID:11120931
- RT1-Bb (RT1 class II, locus Bb): susceptibility, ISO PMID:11120931
- RT1-Db1 (RT1 class II, locus Db1): ISO from CTD PMID:25383971 | susceptibility, ISO PMID:11120931; ISO PMID:25383971
- Tlr2 (toll-like receptor 2): ISO PMID:25667264
- Tnf (tumor necrosis factor): susceptibility, ISO PMID:11120931

Disease: typhoid fever
A primary bacterial infectious disease that is a communicable systemic illness, has material basis in Salmonella enterica subsp enterica serovar Typhi, which is transmitted by ingestion of food or water contaminated with the feces of an infected person. The infection has symptom fever, has symptom diarrhea, has symptom prostration, has symptom headache, has symptom splenomegaly, has symptom liver enlargement, has symptom eruption of rose-colored spots, and has symptom leukopenia.
Identifier: DOID:13258
Synonyms: Abdominal Typhus; Enteric Fever; enteric fevers; Typhoid; Typhoid Fevers; typhoids
Parent terms: is a salmonellosis
